# Paclitaxel

Organism: Homo sapiens
Source: Harmonizome dataset CTD Gene-Chemical Interactions
Set type: chemical
Association: gene-chemical associations by manual literature curation
Measurement: association by literature curation

A tetracyclic diterpenoid isolated originally from the bark of the Pacific yew tree, Taxus brevifolia. It is a mitotic inhibitor used in cancer chemotherapy. Note that the use of the former generic name 'taxol' is now limited, as Taxol is a registered trade mark. (Chemical Entities of Biological Interest Ontology, CHEBI_45863)

Genes (356):
BAK1, WIF1, MAPK1, VEGFA, PKM, MRPS15, MAPRE3, ARF3, ADSS2, SLC9A1, CCNB1, RFXANK, PPIB, CYCS, TFAP2A, STC1, GSTM1, CAMK2B, TP53, MICB, COPE, KRT7, BUB3, TRAF2, CACNA2D1,
GFPT1, COL7A1, CYP2C8, LAMP2, NCAPG, LITAF, TLR4, UCHL1, PRKCD, NAV3, KCNK3, PRDX2, MAP2K4, RELA, SNRNP25, TNFRSF10A, CAT, CD40LG, GPI, OSBPL10, PDPK1, SRGN, CSF3, HMGN3, ICAM1,
FGF2, TAC1, UBE2L6, STAT3, CYP1A2, MYO5A, PCNA, CASP8, PIK3C2A, EIF4A1, PHGDH, IL10, F2, SKIC8, RHOT2, MAP3K5, PSMB1, EPCAM, SNRPA1, TMEM168, NPY, NOS3, CASP3, ATP7A, LTBP2,
CENPF, ANXA8, TNFRSF10B, PTGS2, PSMA4, H2AX, ACADL, PKP2, CCND1, FAM3C, CASP5, EIF2AK3, MUC16, GCHFR, MDM2, ITGB1BP1, MAPK13, TNFSF10, MPP3, RAF1, CYP3A4, MMP1, ABCC10, ALG8, SLC22A3,
PLK1, CYP2C9, ABCB11, CDC27, DCTD, FADD, FANCL, KEAP1, BAX, VAMP8, NUSAP1, PKD2, EGF, ABCC2, BID, MSMO1, RBP1, CCNB2, ANXA1, TRIOBP, TMEM59, CASP12, EPO, IL6, CDA,
MAP3K1, CCNH, ABCG2, RFC5, NCOA3, IL12B, CYP2E1, MAPRE1, PTGES3, NDUFB7, MED1, GUSB, HSPA7, XIAP, NUDT15, AOX1, PRKCE, S100P, CTTN, RUVBL2, HSD17B4, MYC, VCAM1, BIRC3, ITGAM,
TMEM134, E2F1, IKBKB, TDG, AKT1, POMZP3, IL13RA2, APAF1, YWHAQ, HMGB1, IL17RB, MAD2L1, FHL1, SCG5, FSCN1, TNFRSF1A, CLDN3, PARP1, HMMR, TRPC3, MLEC, NAT1, UROD, CHFR, MAP2K1,
KLK3, CDK2, BCL2L1, MOK, TIA1, ADD3, LCP2, ELMO3, HSPB3, PECAM1, RSRP1, NME4, ATF3, MCL1, BCL2L11, BAD, MAPKAPK5, CDC25C, IL1R1, SLC1A1, NGF, TERT, HDAC9, SLC1A2, CTNNB1,
CD14, FGF5, JUN, BCL2, BGN, TMEM135, NFE2L2, KCNMA1, LGALS4, WRAP73, MAPK9, PDK1, SOD2, PTPN13, RB1, APOBEC3C, UNG, MAPK8, EIF5A, PLCE1, PTPN7, GFAP, CDC20, CLU, GALNT7,
ERBB2, EGFR, CFLAR, RPL10, GPR35, GSTT1, GSTP1, ALDH9A1, CD68, APLP2, DHCR24, TIMM22, CXCL8, LDHA, CDK1, CREG1, RAPGEF5, ABCB1, TRIM2, PTEN, CALCA, AKT3, QRICH1, SIRT1, COX17,
NFKBIA, SKP2, OSMR, MMP9, NFKB1, TACC3, TFPI2, DFFA, CYP19A1, DDX23, SNAPC1, DSP, ABCB4, PCCA, MAPK3, BBC3, BIN3, CLPX, SLC12A2, BUB1B, ERBB3, PRDM4, CYP2D6, CASP9, SLC67A1,
PADI2, PPP1CB, FAS, EFCAB7, IDH2, WSB2, AKT2, NUDT4, AKR1B1, SLC22A7, BIRC5, ZRANB2, CD274, ITGA2, AREG, CDK7, RTKN, SLC1A3, ANP32A, CDKN2C, MED4, CASP7, IL12A, OGG1, TJP3,
SP140, ITGAL, SGCB, NDUFA13, AR, PLPP1, TNF, F3, SUB1, BTG3, NDUFS4, SUCLA2, ESR1, MPHOSPH6, MRPL57, INSIG1, NDUFA1, NDUFB2, STIP1, NDUFS8, NDUFA3, SERPINE1, FDFT1, NR1I2, ISG15,
ZFP36L2, CCN1, PSMB6, MAPK14, SNX10, DIABLO, SERPINB2, SRPRA, TYMP, MRPL40, AIFM1, SH3BP2, AXL, TYMS, MRPS18B, BIRC2, ATP6V1A, GTSE1, COL6A3, TIMM13, CNR2, LDLR, MAP1LC3B, ITM2B, TK1,
SRI, CDKN1A, FASLG, CXCL5, RS1, MAPT

Link: http://ctdbase.org/detail.go?type=chem&acc=D017239
